Organism: Rattus norvegicus
Source: Rat Genome Database disease ontology annotations
Evidence codes: ISO sequence orthology

Genes annotated directly (1):
- Nars2 (asparaginyl-tRNA synthetase 2, mitochondrial): ISO from OMIM; ISO from ClinVar PMID:25741868

Disease: combined oxidative phosphorylation deficiency 24
A combined oxidative phosphorylation deficiency typically characterized by delayed neurodevelopment, refractory seizures, hypotonia, and hearing impairment that has material basis in homozygous or compound heterozygous mutation in the NARS2 gene on chromosome 11q14.1.
Identifier: DOID:0111485
Synonyms: COMBINED OXIDATIVE PHOSPHORYLATION DEFECT TYPE 24; COXPD24
Parent terms: is a autosomal recessive disease; is a combined oxidative phosphorylation deficiency
